GO0005164 tumor necrosis factor receptor binding
Rattus norvegicus, miEAA, miRWalk GO mature

microRNAs (1):
rno-miR-21-5p
